# (1S,3R)-ACPD

Organism: Homo sapiens
Source: Probes & Drugs

Targets (11):
- GRM4 (glutamate metabotropic receptor 4): biochemical pActivity 4.01; cellular pActivity 4.41
- LMNA (lamin A/C): biochemical pActivity 5.2
- GRM5 (glutamate metabotropic receptor 5): agonist; biochemical pActivity 4.73; cellular pActivity 4.64
- GRM6 (glutamate metabotropic receptor 6): agonist; biochemical pActivity 4.7
- GRM8 (glutamate metabotropic receptor 8): agonist; biochemical pActivity 4.4
- PLCB1 (phospholipase C beta 1): biochemical pActivity 4.3
- GRM7 (glutamate metabotropic receptor 7): agonist
- GRM3 (glutamate metabotropic receptor 3): agonist; biochemical pActivity 4.7
- GRM2 (glutamate metabotropic receptor 2): agonist; biochemical pActivity 4.2; cellular pActivity 4.75
- MTOR (mechanistic target of rapamycin kinase): cellular pActivity 6.58
- GRM1 (glutamate metabotropic receptor 1): agonist; biochemical pActivity 4.66; cellular pActivity 5.03
